HCC461
Homo sapiens, Enrichr library DepMap WG CRISPR Screens Broad CellLines 2019

Set type: genes whose CRISPR knockout reduces the fitness of a cancer cell line
Resource: https://depmap.org/

Genes (329):
AAAS, ABCG1, ACD, ACSL3, ACTG1, ACTR3, ACTR5, ADSS2, AMD1, ANKRD11, ANKS6, AP1G2, APC, ARID3A, ARMC5, ARPC2, ASF1B, ATG9A, ATIC, ATMIN, ATP1B3, ATP5MC1, ATP6V0D1, BECN1, BIRC6,
BOLA2, BORCS8, BRAT1, BRD2, BRD8, BRPF1, BTF3, C17orf58, C19orf25, C19orf67, C6orf15, CA5A, CAD, CAND1, CBFB, CBLN1, CCDC12, CCDC137, CCDC144A, CCDC144NL, CCDC6, CCNC, CCNL2, CCS, CD2BP2,
CDH2, CDK4, CENPP, CEP97, CHTF18, CIT, CLPS, CMIP, CNEP1R1, COA5, COA6, COQ5, COQ7, COX10, COX11, COX19, COX4I1, CPAMD8, CRK, CSDE1, CSNK2A1, CSNK2A3, CTAGE9, CTC1, CTDNEP1,
CTU1, CWC25, CYB5R4, DCPS, DDA1, DDN, DDRGK1, DERL2, DHFR2, DLD, DMKN, DMRTA2, DNAJC13, DND1, DOCK5, DPF2, DPH1, DPH2, DPH7, DPPA2, DPPA5, DROSHA, DTX2, DUSP22, E2F3,
EAF1, ECT2L, EFR3A, EGLN1, EGLN2, ELAVL1, ELMO2, ELOF1, EMC2, EMC6, EPC2, ERCC4, FAM120A2P, FAM219A, FANCM, FBN3, FBXO42, FBXW11, FCHO2, FECH, FIBP, FIS1, FITM2, FOSL1, FOXA2,
FPGS, FRG2C, FSAF1, FUBP1, GART, GCSH, GFPT1, GGT1, GLRX3, GLS, GNPNAT1, GOT2, GTF2F1, GTF2H2, GTF2I, H3-5, HNRNPA0, HOXD11, IBA57, IDH3A, ILK, INTS12, IPPK, ITGAV, ITGB5,
JUN, KCTD10, KIF18B, KIF20A, KLF16, KRAS, KRT6A, LCMT1, LEMD2, LENG1, LGALS9B, LIAS, LIG3, LIMS1, LIN54, LINC02875, MAP2K7, MAP3K11, MATR3, MCRS1, MDC1, MEAF6, MED24, MED25, MED31,
MON2, MPLKIP, MRPL44, MRPS18C, MRPS2, MRPS28, MRPS30, MSL1, MT2A, MTR, MTRNR2L1, MZF1, NAGLU, NAMPT, NCOA4, NDUFA5, NDUFB3, NDUFB7, NDUFC2, NDUFS1, NEMF, NPIPA5, NPIPB5, NSMCE4A, NSRP1,
NUFIP1, OGDH, OPA1, OR1E2, OR2A1, OR4N2, OVCA2, PABIR1, PAGR1, PAICS, PALB2, PARN, PARVA, PEX1, PFAS, PGP, PHKG1, PI4KB, PIGH, PIGO, PIGS, PKN2, PLEKHN1, POLE3, POLR1G,
PPCDC, PPP2R2A, PRKAR1A, PRODH, PSAT1, PSPC1, PTDSS1, PTPN1, RAB10, RAC3, RAD1, RBM33, RBM5, RELA, RFC1, RFFL, RFK, RHEB, RHOA, RNF123, RNF25, RNF41, RNH1, RPIA, RPL13A,
RPUSD4, RREB1, RSU1, SERF2, SET, SGPP1, SIGMAR1, SLBP, SLC11A2, SLC16A3, SLC1A5, SLC25A1, SLC35G6, SLC38A2, SLC39A10, SLC3A2, SLC4A5, SLX9, SMAGP, SMUG1, SNRPA, SNRPB2, SP2, SPDYE1, SPRING1,
SPTSSA, SRD5A3, SREBF1, SSB, STN1, STRA13, TAF1A, TBC1D28, TBL1XR1, TEAD1, TEFM, TEPSIN, TIGD1, TIPRL, TMEM127, TMEM167A, TMEM97, TMT1A, TNPO1, TNS3, TPM4, TREML2, TRIT1, TRMT10C, TRMT6,
TVP23C, TWF1, UBALD1, UBE2G2, UBIAD1, UFSP2, UMPS, UPF3A, UQCR10, USE1, USP19, UTP6, UXS1, VAC14, VCL, VCPIP1, VPS16, VPS4A, WDR83, WHAMM, WWTR1, XYLT2, ZEB1, ZFP36L1, ZFR,
ZNF133, ZNF33B, ZNF511, ZNHIT1
